Organism: Homo sapiens
Source: DIANA-TarBase v9 (part 1 of 3)

Genes raised by the microRNA, by Western Blot, qPCR (1):
- CASP3 (caspase 3)

Targets supported by CLASH, HITS-CLIP, Microarrays, PAR-CLIP, sRNA-Seq (1):
WASF2

Targets supported by Chimeric fragments (22):
- TLNRD1 (talin rod domain containing 1)
- GPR63 (G protein-coupled receptor 63)
- MOSPD2 (motile sperm domain containing 2)
- PRDM6 (PR/SET domain 6)
- TMEM205 (transmembrane protein 205)
- GMNN (geminin DNA replication inhibitor)
- BAX (BCL2 associated X, apoptosis regulator)
- BEND4 (BEN domain containing 4)
- FLT4 (fms related receptor tyrosine kinase 4)
- MRPL15 (mitochondrial ribosomal protein L15)
- HAX1 (HCLS1 associated protein X-1)
- NEFL (neurofilament light chain)
- RPL37 (ribosomal protein L37)
- EIF3B (eukaryotic translation initiation factor 3 subunit B)
- BICD2 (BICD cargo adaptor 2)
- RABEP1 (rabaptin, RAB GTPase binding effector protein 1)
- HOXA5 (homeobox A5)
- SPART (spartin)
- HOXA10 (homeobox A10)
- SCYL3 (SCY1 like pseudokinase 3)
- OGA (O-GlcNAcase)
- MIEF1 (mitochondrial elongation factor 1)

Targets supported by Chimeric fragments, HITS-CLIP (9):
EFCAB14, ARFGEF2, RBM14-RBM4, TMEM242, RAB2B, KRAS, SLC25A4, RIT1, TRAF6

Targets supported by Chimeric fragments, HITS-CLIP, Luciferase Reporter Assay, Microarrays, PAR-CLIP, Western Blot, qPCR, sRNA-Seq (1):
- PSME3 (proteasome activator subunit 3)

Targets supported by Chimeric fragments, HITS-CLIP, Microarrays (1):
- KDM2B (lysine demethylase 2B)

Targets supported by Chimeric fragments, HITS-CLIP, Microarrays, PAR-CLIP (7):
C5orf22, KLHL15, NME6, SPATA2, UHMK1, ZNF106, ZNF275

Targets supported by Chimeric fragments, HITS-CLIP, Microarrays, PAR-CLIP, qCLASH, sRNA-Seq (3):
SACK1D, PPIF, PPP4R1

Targets supported by Chimeric fragments, HITS-CLIP, Microarrays, PAR-CLIP, sRNA-Seq (20):
PIGS, CNOT8, FBXO28, TMED10, PATL1, YOD1, RAB5B, CALM3, DDIT4, KPNA6, AP3M1, MAP1B, CNN3, CANT1, TPBG, JPT2, SELENOW, SDE2, RBM17, GLO1

Targets supported by Chimeric fragments, HITS-CLIP, Microarrays, sRNA-Seq (3):
B4GALT5 NDUFAF4 UBE2R2

Targets supported by Chimeric fragments, HITS-CLIP, PAR-CLIP (16):
SHOC2 PURB RAD54L2 PPTC7 RORA CCNT2 ZFHX4 FOXN2 SSH2 DYRK1A CRLF3 USP31 SPTLC2 XIAP ABI1 ZCCHC14

Targets supported by Chimeric fragments, HITS-CLIP, PAR-CLIP, qCLASH, sRNA-Seq (1):
- CAND1 (cullin associated and neddylation dissociated 1)

Targets supported by Chimeric fragments, HITS-CLIP, PAR-CLIP, sRNA-Seq (28):
- ARHGAP17 (Rho GTPase activating protein 17)
- ARL6IP1 (ARL6 interacting reticulophagy regulator 1)
- BAG4 (BAG cochaperone 4)
- CALM1 (calmodulin 1)
- CLIC4 (CLIC family member 4)
- CPSF2 (cleavage and polyadenylation specific factor 2)
- E2F3 (E2F transcription factor 3)
- FOXP4 (forkhead box P4)
- GTF2B (general transcription factor IIB)
- LDHA (lactate dehydrogenase A)
- MAFG (MAF bZIP transcription factor G)
- MBNL1 (muscleblind like splicing regulator 1)
- MCL1 (MCL1 apoptosis regulator, BCL2 family member)
- NUP205 (nucleoporin 205)
- PAFAH1B1 (platelet activating factor acetylhydrolase 1b regulatory subunit 1)
- PES1 (pescadillo ribosomal biogenesis factor 1)
- PPP1R15B (protein phosphatase 1 regulatory subunit 15B)
- PPP2CA (protein phosphatase 2 catalytic subunit alpha)
- RAB5IF (RAB5 interacting factor)
- RHOC (ras homolog family member C)
- RNF40 (ring finger protein 40)
- RSF1 (remodeling and spacing factor 1)
- SF1 (splicing factor 1)
- SLC7A1 (solute carrier family 7 member 1)
- SNRNP48 (small nuclear ribonucleoprotein U11/U12 subunit 48)
- SRSF11 (serine and arginine rich splicing factor 11)
- TSPYL1 (TSPY like 1)
- USP34 (ubiquitin specific peptidase 34)

Targets supported by Chimeric fragments, HITS-CLIP, sRNA-Seq (5):
EIF1AX, JAK1, MARK3, MDH1, VAT1

Targets supported by Chimeric fragments, Microarrays (1):
DCAF17

Targets supported by Chimeric fragments, Microarrays, PAR-CLIP, sRNA-Seq (4):
- SIAH2 (siah E3 ubiquitin protein ligase 2)
- GINS1 (GINS complex subunit 1)
- CRK (CRK proto-oncogene, adaptor protein)
- EXOSC2 (exosome component 2)

Targets supported by Chimeric fragments, PAR-CLIP (8):
DUSP14, ZNF225, ZNF430, KLHL18, SOCS5, AHDC1, TNRC6A, WBP1L

Targets supported by Chimeric fragments, PAR-CLIP, sRNA-Seq (10):
- ASF1B (anti-silencing function 1B histone chaperone)
- CBX4 (chromobox 4)
- CCNB1 (cyclin B1)
- DESI2 (desumoylating isopeptidase 2)
- ERG28 (ergosterol biosynthesis 28 homolog)
- FBXL3 (F-box and leucine rich repeat protein 3)
- FOXA1 (forkhead box A1)
- NRBP1 (nuclear receptor binding protein 1)
- NUCLEOLIN (nucleolin multifunctional protein)
- SINHCAF (SIN3-HDAC complex associated factor)

Targets supported by HITS-CLIP (1970):
A2M, A2ML1, AAK1, AASS, ABCA1, ABCA5, ABCB1, ABCB6, ABCG1, ABHD16A, ABI3BP, ABLIM2, AC079447.1, ACACB, ACAD10, ACAP2, ACE, ACHE, ACO1, ACSL5, ACSL6, ACTL6B, ACTR3B, ACVR1C, ADA2,
ADAM12, ADAM22, ADAM23, ADAMTS15, ADAMTS16, ADAMTS9, ADAP1, ADCY1, ADCY2, ADCYAP1R1, ADGRA2, ADGRA3, ADGRB1, ADGRB2, ADGRB3, ADGRD1, ADGRG7, ADGRL2, ADGRV1, ADORA1, ADRB2, AFF3, AFG2A, AFTPH, AGAP2,
AGGF1, AGPAT4, AGXT, AHCYL2, AHI1, AK5, AKAP10, AKAP13, AKAP6, AKAP8, AKTIP, AL590560.2, ALB, ALDH6A1, ALG9, ALK, ALOX5, ALS2, AMER1, AMER2, AMER3, AMIGO1, AMPD2, AMPH, AMY2B,
ANAPC4, ANGEL1, ANGPTL4, ANK2, ANK3, ANKAR, ANKHD1-EIF4EBP3, ANKIB1, ANKRD26, ANKRD29, ANKRD34A, ANKRD36, ANKRD36C, ANKRD44, ANKS1A, AP3M2, AP4E1, AP5M1, APBA1, APBB1, APBB3, APEX2, APH1B, APLN, APOB,
APOD, APOLD1, AQP4, ARFGEF3, ARFIP1, ARHGAP11B, ARHGAP12, ARHGAP19, ARHGAP28, ARHGAP32, ARHGAP45, ARHGEF10, ARHGEF3, ARHGEF6, ARHGEF9, ARID4A, ARID4B, ARMCX1, ARMCX5, ARNT2, ARPP21, ARSB, ARSI, ART3, ASCL2,
ASIC4, ASPNAT, ASTE1, ASTN2, ASXL3, ATAD5, ATCAY, ATE1, ATF2, ATG12, ATG2A, ATG2B, ATG4A, ATP1A2, ATP2B3, ATP6V1G2, ATP6V1G2-DDX39B, ATP7A, ATP8A1, ATP9B, ATRNL1, ATXN1, ATXN7, ATXN7L1, B3GALT1,
B3GALT2, B3GALT5, B3GAT1, B4GALNT4, BAHD1, BAZ2B, BBS1, BBS10, BBS2, BBS7, BCAS1, BCL11A, BCL2L2-PABPN1, BCLAF3, BDKRB2, BHLHE22, BIRC2, BLOC1S5-TXNDC5, BLTP1, BLZF1, BMP1, BMP4, BMP5, BMP8A, BMPER,
BRCA2, BRD1, BRINP1, BRSK1, BRSK2, BTBD8, BTBD9, BTG1, BTNL9, BUB1B-PAK6, C11orf96, C14orf132, C17orf107, C1orf162, C1orf50, C1orf56, C1QB, C2CD5, C2orf68, C3, C3AR1, C3orf52, C3orf80, C4orf33, C6orf132,
C6orf141, C7orf25, C8orf58, CA10, CA8, CACNA1A, CACNA1B, CACNA1C, CACNA1E, CACNB1, CACNB4, CACNG8, CADM2, CADM3, CADPS, CALCOCO1, CALY, CAMK1D, CAMK1G, CAMK2B, CAMK2N2, CAMKV, CAMSAP1, CAPN3, CAPRIN2,
CARF, CASP7, CASTOR2, CC2D2A, CCBE1, CCDC127, CCDC134, CCDC171, CCDC18, CCDC32, CCDC66, CCDC88A, CCDC88C, CCDC92B, CCNE2, CCNYL1, CCSER1, CCSER2, CD93, CDAN1, CDC42BPG, CDC42EP2, CDC73, CDH11, CDH4,
CDH5, CDK10, CDK13, CDK5R1, CDK5RAP1, CDK8, CDKL2, CDKN2D, CDON, CDR2L, CDS1, CDSN, CELF6, CEMIP, CENPC, CENPL, CENPT, CEP104, CEP112, CEP120, CEP192, CEP290, CEP350, CEP41, CEP63,
CEP78, CERT1, CFAP44, CFAP47, CFAP90, CGNL1, CHD6, CHGB, CHL1, CHM, CHMP7, CHRM1, CHRM3, CHRNB2, CHST1, CHST10, CHST2, CHST9, CHSY3, CIAO3, CIITA, CIPC, CKM, CKMT2, CLASP1,
CLCN4, CLCN6, CLIP2, CLIP3, CLK1, CLPB, CLSTN2, CLVS2, CNFN, CNKSR2, CNNM1, CNNM4, CNR1, CNST, CNTN5, CNTNAP1, CNTNAP2, CNTNAP3, CNTNAP3C, CNTNAP4, CNTNAP5, COA5, COG1, COG2, COL1A2,
COL20A1, COL5A3, COL6A2, COL8A1, COQ2, COQ7, CORO2B, COX18, COX19, CPB1, CPEB1, CPLANE1, CPPED1, CPT1B, CPT1C, CRACD, CRACDL, CRBN, CREB3L1, CREBRF, CRIPT, CROT, CRTC1, CRY1, CSF1,
CSF1R, CSMD2, CSMD3, CSNK1A1L, CSRNP3, CTIF, CTNS, CTSO, CTTNBP2, CUL7, CUX2, CX3CR1, CXCL14, CXXC4, CYBRD1, CYLD, CYP2R1, CYP46A1, CYP7B1, DAAM2, DAGLB, DCAF4, DCAF5, DCHS1, DCK,
DCLK1, DCN, DCP1B, DCUN1D2, DCX, DDHD1, DDN, DDX31, DENND1B, DENND2C, DENND4A, DENND5B, DENND6B, DEPTOR, DERPC, DET1, DGKE, DGKI, DHRS7B, DHRSX, DHX35, DIP2A, DIP2B, DIP2C, DIPK2B,
DIRAS2, DIS3L, DISP2, DISP3, DKK3, DLC1, DLG2, DLGAP1, DLGAP2, DMD, DMXL2, DNAAF19, DNAJA4, DNAJB12, DNAJB14, DNAJC30, DNER, DOCK1, DOCK10, DOCK3, DOCK4, DOCK7, DOCK8, DOK5, DOK6,
DOP1B, DORIP1, DPP10, DPP6, DPYSL4, DRP2, DTD1, DTNA, DTNB, DTWD1, DTWD2, DTX3, DUOX2, DUS2, DUS4L-BCAP29, DUSP16, DUSP22, DUSP6, DXO, DYNC1I1, DYSF, E2F2, E2F5, E4F1, EDEM3,
EDNRA, EEA1, EEF1AKMT2, EEFSEC, EEPD1, EFCAB12, EFHC1, EFHC2, EFNA3, EFNA5, EFNB2, EFR3B, EIF2AK4, EIF4ENIF1, ELAVL2, ELAVL3, ELAVL4, ELF4, ELMOD2, ELOVL6, ELOVL7, EME2, EMILIN1, ENC1, ENDOD1,
ENOSF1, ENOX2, ENPP2, ENSG00000173867, ENSG00000196826, ENSG00000198211, ENSG00000203546, ENSG00000251537, ENSG00000255330, ENSG00000255432, ENSG00000256349, ENSG00000256500, ENSG00000256646, ENSG00000256861, ENSG00000258064, ENSG00000258461, ENSG00000258465, ENSG00000258466, ENSG00000258529, ENSG00000258539, ENSG00000258653, ENSG00000258790, ENSG00000258830, ENSG00000260729, ENSG00000260836,
ENSG00000261147, ENSG00000261611, ENSG00000261832, ENSG00000263809, ENSG00000264324, ENSG00000264668, ENSG00000264813, ENSG00000266076, ENSG00000266086, ENSG00000266302, ENSG00000267168, ENSG00000267261, ENSG00000267303, ENSG00000267618, ENSG00000267699, ENSG00000267748, ENSG00000268173, ENSG00000268193, ENSG00000268400, ENSG00000269547, ENSG00000269693, ENSG00000269711, ENSG00000270149, ENSG00000272741, ENSG00000272772,
ENSG00000273217, ENSG00000273259, ENSG00000273398, ENSG00000280893, ENSG00000282034, ENSG00000282278, ENSG00000283189, ENSG00000283228, ENSG00000283321, ENSG00000283761, ENSG00000284341, ENSG00000284431, ENSG00000284820, ENSG00000284946, ENSG00000284952, ENSG00000284969, ENSG00000285000, ENSG00000285130, ENSG00000285238, ENSG00000285253, ENSG00000285505, ENSG00000285542, ENSG00000285589, ENSG00000285625, ENSG00000285708,
ENSG00000285816, ENSG00000285827, ENSG00000285839, ENSG00000285942, ENSG00000285943, ENSG00000285953, ENSG00000285982, ENSG00000286001, ENSG00000286132, ENSG00000286235, ENSG00000286239, ENSG00000287694, ENSG00000287856, ENSG00000287908, ENSG00000288000, ENSG00000288208, ENSG00000288550, ENSG00000288564, ENSG00000288591, ENSG00000288637, ENSG00000288683, ENSG00000289027, ENSG00000289282, ENSG00000289490, ENSG00000289517,
ENSG00000289685, ENSG00000289690, ENSG00000289694, ENSG00000289724, ENSG00000290180, ENSG00000290230, ENSG00000290315, ENTPD3, ENTREP1, EPB41L4A, EPB41L4B, EPHA3, EPHA6, EPHA7, EPHA8, EPHB6, EPHX4, EPPK1, ERBB4, ERC2, ERCC6, ERCC6L2, ERG, ERICH3, ERMN,
ERMP1, ESAM, ESCO2, ESRRG, ESS2, ESYT3, ETFDH, ETNK1, ETNPPL, ETS1, EVI5, EXD2, EXOC5, EXOC6, EXOC6B, EZH1, F2R, F8A1, F8A2, FAAP24, FAIM2, FAM107A, FAM114A1, FAM117B, FAM120B,
FAM120C, FAM124A, FAM131B, FAM135B, FAM13B, FAM161A, FAM169A, FAM171B, FAM193A, FAM219B, FAM220A, FAM241A, FAM43A, FAM76A, FAM78A, FANCB, FAT3, FAT4, FAXC, FBF1, FBXL17, FBXL20, FBXL7, FBXO24, FBXO3,
FBXO32, FBXO33, FBXO38, FBXO4, FBXO43, FBXO48, FCGBP, FCGR3A, FCHO2, FERMT1, FEZ1, FGD4, FGFR2, FGL2, FHIP2A, FHIP2B, FIG4, FITM1, FJX1, FKBP15, FLRT2, FLT1, FMN1, FMN2, FMNL2,
FMOD, FN3K, FNBP1, FNBP1L, FOXG1, FOXO1, FOXO3B, FOXP1, FREM3, FRMD6, FRS2, FRY, FRYL, FSTL4, FUT9, FXYD6, FXYD6-FXYD2, FYB1, GABBR1, GABBR2, GABRA1, GABRA2, GABRA3, GABRA4, GABRB2,
GABRG1, GABRG2, GAD1, GAD2, GAL3ST4, GALC, GALNT13, GALNT14, GALNT15, GALNT16, GALNT18, GALNT3, GALNT5, GALNT9, GAN, GANC, GAP43, GAREM1, GARNL3, GAS6, GAS7, GCC2, GDAP1L1, GEMIN8, GEN1,
GFOD2, GGT7, GIT2, GJA4, GJC2, GJD3, GKAP1, GLI3, GLI4, GLIPR1, GLRA3, GLRB, GLUD2, GMEB2, GMPPB, GNG13, GNG7, GOLGA7B, GP5, GPATCH1, GPER1, GPHN, GPM6A, GPM6B, GPNMB,
GPR139, GPR158, GPR160, GPR162, GPR34, GPR6, GPR61, GPRC5B, GPRIN1, GPRIN3, GPSM1, GPSM2, GREB1L, GREM1, GRIA1, GRIA2, GRIA3, GRIA4, GRID1, GRIK4, GRIN1, GRIN2A, GRIN2B, GRK3, GRM3,
GRM4, GRM5, GRM7, GSAP, GSPT2, GSTO2, GTF2F2, GTF2H1, GTF2H5, GUCY1A1, GUCY1A2, GUF1, GZF1, H2AC4, H2BC10, H3C11, H4C16, H4C4, HACD1, HARBI1, HAUS2, HAUS5, HCFC2, HCK, HCN1,
HCN2, HDAC4, HEATR5B, HECA, HECW1, HECW2, HEPACAM, HERC2, HERC3, HERC6, HHIP, HIF3A, HIVEP3, HLA-DPB1, HLCS, HLF, HMBOX1, HMGB1P1, HMGCLL1, HNF1B, HNRNPUL2-BSCL2, HOOK3, HOXC11, HOXD9, HPCA,
HPS3, HPX, HRH2, HRK, HS3ST1, HS6ST3, HSD11B1L, HSD17B7, HSF4, HSPA12A, HSPA6, HSPB7, HSPE1-MOB4, HTD2, HTR1A, HYKK, IBTK, ICA1L, ICAM5, ICE2, IFFO1, IFI16, IFIT1, IFIT2, IFT27,
IFT88, IGF1, IGLON5, IGSF10, IGSF11, IGSF21, IL11, IL17RD, IL4R, IL6ST, ING1, INO80B-WBP1, INO80D, INPP4A, INSIG2, INTS5, INTS6L, INTU, INVS, IPMK, IRAK4, IRGQ, ISLR, ITFG1, ITGB8,
ITIH5, ITPKC, ITPR2, ITSN2, JAK2, JAKMIP2, JAM2, JPH2, JPH4, KALRN, KANK4, KAT14, KAT6B, KAT7, KATNAL1, KBTBD11, KBTBD11-OT1, KBTBD3, KCNA3, KCNA6, KCNAB2, KCNB2, KCNC2, KCNC3, KCNF1,
KCNG3, KCNIP4, KCNJ10, KCNJ6, KCNJ9, KCNN2, KCNQ2, KCNQ3, KCNT1, KCNV1, KCTD13, KCTD16, KCTD17, KCTD21, KCTD4, KDM1B, KDM3A, KDM4B, KDM5A, KDR, KEL, KHDRBS3, KIAA0408, KIAA0586, KIAA0753,
KIAA0825, KIAA1217, KIAA1549L, KIAA1586, KIAA1755, KIAA1958, KIF13B, KIF1A, KIF3A, KIF4B, KIF5A, KIF5C, KIFAP3, KIT, KIZ, KLF8, KLHDC2, KLHL1, KLHL2, KLHL22, KLHL24, KLHL31, KLHL4, KLHL7, KNL1,
KYAT1, LAMA2, LANCL3, LARP1B, LDAH, LDB3, LDHD, LDLRAD3, LEF1, LEMD1, LGALSL, LGI1, LHFPL4, LIFR, LIMA1, LIMS2, LIN54, LIPH, LMBR1, LMBRD2, LMTK1, LNPK, LOC112694756, LOC128125816, LOC128706665,
LONRF1, LONRF2, LOXL4, LPIN1, LRBA, LRCH1, LRIG1, LRP1, LRP12, LRP1B, LRP3, LRP4, LRP6, LRP8, LRPAP1, LRRC14, LRRC7, LRRK2, LRRN1, LRRN3, LRRTM3, LTBP1, LTBP2, LUM, LY6H,
LYRM7, LZTS1, M1AP, MACIR, MAGEH1, MAGI1, MAGI2, MAGI3, MANSC1, MAOA, MAP1A, MAP2, MAP3K2, MAP4K2, MAP4K3, MAP4K5, MAPK10, MAPK7, MARCHF4, MARCHF8, MARK1, MARVELD1, MAS1, MAST4, MBD5,
MBLAC2, MBNL2, MBOAT1, MBTD1, MCF2, MDFIC, MDGA2, MED12, MED12L, MED19, MEF2A, MEGF11, MEGF6, MEIS2, METTL16, METTL2B, MEX3A, MEX3B, MFAP3L, MFN1, MFSD2A, MFSD6, MGAT4A, MGAT4C, MGAT5B,
MIA2, MICAL1, MICAL3, MIGA1, MIS18BP1, MITF, MME, MMEL1, MMP14, MMP2, MMP3, MMP9, MMRN1, MMUT, MOBP, MOCS3, MOG, MON2, MORC2, MORN4, MPDZ, MPHOSPH9, MPLKIP, MRAS, MRPS5,
MRTFB, MSH5, MSH5-SAPCD1, MSL2, MSRA, MSRB2, MSX1, MTMR10, MTMR6, MTMR9, MTO1, MTURN, MUTYH, MVB12B, MXD4, MYADML2, MYH11, MYL2, MYL7, MYO15B, MYO18B, MYO5A, MYO5B, MYOCD, MYT1L,
NAA25, NAA30, NACAD, NACC2, NAGA, NAP1L3, NAV1, NAV2, NBEA, NBEAL1, NBEAL2, NCALD, NCAN, NCAPD3, NCKAP1L, NCOA1, NDRG2, NDST3, NEB, NECAB1, NECAP1, NEFH, NEFM, NEGR1, NEIL3,
NEK9, NELL1, NEMP2, NEU1, NEURL1, NEURL1B, NEXMIF, NFASC, NFATC2, NFKBIZ, NHLRC1, NHS, NHSL2, NIBAN1, NICN1, NIN, NKAIN2, NKAP, NKX2-2, NLGN2, NLGN4X, NLK, NLRC5, NMT2, NNMT,
NOD1, NOD2, NOTCH2NLC, NOTCH4, NOVA1, NOVA2, NPAS1, NPHP3, NPHP3-ACAD11, NPHP4, NPRL3, NPTX1, NPTXR, NR2C1, NR2C2, NR3C2, NR4A2, NR4A3, NR6A1, NRAP, NRG3, NRIP1, NRXN1, NRXN2, NRXN3,
NSG2, NSUN7, NT5C1B-RDH14, NT5DC3, NT5E, NT5M, NTAN1, NTRK3, NUDCD3, NUDT16, NUDT18, NUDT7, NUFIP1, NWD2, NXPE3, NXPH3, NYAP1, NYAP2, OCLN, OGDHL, OGFRL1, OLFM4, OLIG2, ONECUT1, OPHN1,
OPTN, OR3A2, ORC4, OSBPL1A, OSBPL5, OSBPL7, OSCP1, OSGEPL1, OTUD6B, P2RX5-TAX1BP3, P2RX7, P2RY1, PACSIN1, PADI2, PAIP2B, PAK3, PALB2, PALM, PALM3, PAN2, PANK4, PANX1, PAQR8, PARD3B, PARP12,
PARP14, PARP3, PARP6, PARP8, PARP9, PBXIP1, PCDH11X, PCDH17, PCDH19, PCDH8, PCDH9, PCDHA1, PCDHA11, PCDHA12, PCDHA13, PCDHA2, PCDHA3, PCDHA4, PCDHA5, PCDHA6, PCDHA7, PCDHA8, PCDHAC1, PCDHAC2, PCDHB11,
PCDHB4, PCDHGA2, PCDHGA7, PCDHGB1, PCDHGB5, PCDHGB7, PCDHGC3, PCDHGC4, PCF11, PCGF3, PCK1, PCLO, PCMTD1, PCSK1, PCSK2, PCYOX1L, PCYT1B, PDE1A, PDE1B, PDE1C, PDE8B, PDIA5, PDK2, PDK3, PDPK1,
PDPR, PDS5B, PDZD2, PDZRN3, PEG3, PELI1, PER3, PEX3, PEX5L, PEX6, PGAP1, PGAP4, PGBD2, PGBD5, PGM2L1, PGR, PHACTR2, PHETA1, PHF12, PHF20, PHF20L1, PHF21B, PHF24, PHF8, PHYHIP,
PHYHIPL, PI15, PIAS2, PICK1, PIEZO2, PIK3C3, PIK3CA, PIK3R4, PIP4K2B, PIP5K1B, PITPNM2, PITPNM3, PKD1, PKD2, PKNOX1, PLA2G6, PLAT, PLCB4, PLCH1, PLCXD3, PLD1, PLEKHA4, PLEKHA7, PLEKHG4, PLEKHM1,
PLLP, PLP1, PLPPR1, PLPPR4, PLXNA3, PLXNA4, PMF1-BGLAP, PMS1, PNMA2, PNMA6A, POLE2, POLQ, POLR1A, POLR1B, POLR2M, POLR3B, POLR3H, POMK, POSTN, POU6F2, PPARA, PPARD, PPARGC1B, PPEF1, PPFIA1,
PPFIA2, PPFIA3, PPM1H, PPM1J, PPM1K, PPM1L, PPP1R13B, PPP1R26, PPP1R37, PPP1R3B, PPP1R3D, PPP1R3F, PPP1R9A, PPP2R3A, PPP2R3C, PPP2R5B, PPP6R2, PRAG1, PRDM1, PRDM10, PRELP, PREX2, PRICKLE2, PRIMPOL, PRKAG2,
PRKCA, PRKCG, PRKD2, PRMT7, PROX1, PRR3, PRTG, PRUNE2, PSD, PSD2, PSD3, PSMB9, PTBP2, PTEN, PTGDS, PTGER4, PTGS2, PTK2B, PTK6, PTPN5, PTPN9, PTPRB, PTPRM, PTPRN2, PTPRO,
PTPRR, PTPRZ1, PYGM, QPCTL, RAB12, RAB39B, RAB3C, RAB3GAP2, RAB3IP, RAB6B, RABGAP1L, RAD51D, RALGAPA2, RALYL, RAMACL, RANBP17, RAPGEF4, RAPGEF5, RAPGEFL1, RASA2, RASAL2, RASD2, RASGEF1C, RASGRF1, RASGRP2,
RASSF4, RBFOX1, RBL1, RBM15, RBM24, RBM43, RBMXL1, RBP4, RCAN2, RCAN3, RDH10, RDH14, RDH5, REEP1, RELCH, RELT, REPS2, RETREG1, RETSAT, RFX7, RGMB, RGN, RGPD6, RGS7BP, RHOV,
RIMKLA, RIMKLB, RIMS2, RIOX1, RLIG1, RMI1, RND2, RNF103, RNF144A, RNF146, RNF150, RNF169, RNF214, RNF216, RNF220, RNFT1, RNLS, RNPC3, ROBO2, RP2, RPAP2, RPL17-C18orf32, RPP14, RPS10-NUDT3, RPS6KL1,
RRAGB, RRAGD, RSC1A1, RSPO2, RTL5, RTP5, RUNDC1, RUNX1T1, RYR2, S100A1, S100B, S100PBP, SACK1B, SAMD12, SAMD4A, SAMTOR, SAP30L, SASH1, SATB1, SAXO6, SBNO1, SBNO2, SCAI, SCAPER, SCARF1,
SCD5, SCFD2, SCG2, SCG3, SCIN, SCLT1, SCML2, SCN1A, SCN2A, SCN3A, SCN3B, SCN4B, SCN8A, SCRT1, SCRT2, SEC14L2, SEC14L5, SEMA3E, SEMA4A, SEMA4F, SEMA5B, SEMA6D, SENP2, SENP3-EIF4A1, SENP7,
SEPT5-GP1BB, SEPTIN3, SERGEF, SERPINA1, SERPINA4, SERPINB9, SERPIND1, SERPING1, SERPINI1, SETBP1, SEZ6L, SFMBT2, SFXN2, SFXN5, SGIP1, SGMS2, SH3D19, SH3RF3, SHC3, SHISA2, SHISA6, SHISA7, SHLD3, SIAE, SIDT2,
SIMC1, SIX4, SIX5, SKIC2, SLAIN2, SLC12A5, SLC12A6, SLC16A14, SLC1A2, SLC1A6, SLC22A15, SLC22A17, SLC24A2, SLC24A3, SLC25A14, SLC25A16, SLC25A22, SLC25A32, SLC25A35, SLC25A40, SLC29A4, SLC2A12, SLC2A13, SLC2A4, SLC30A4,
SLC30A7, SLC33A1, SLC35A3, SLC35F3, SLC36A4, SLC38A3, SLC38A4, SLC45A1, SLC45A3, SLC4A4, SLC4A8, SLC66A3, SLC6A1, SLC6A12, SLC6A15, SLC6A17, SLC7A14, SLC8A1, SLC9A2, SLC9A3, SLC9A7, SLC9B2, SLCO1C1, SLIT3, SLITRK1,
SLITRK2, SLITRK3, SLITRK4, SLITRK5, SMAD4, SMAP1, SMCHD1, SMG9, SMIM10L3, SMIM17, SMKR1, SMYD1, SNAP91, SNTB2, SNX11, SNX13, SNX24, SNX27, SNX33, SOBP, SOD2, SORBS2, SORCS2, SOS2, SOWAHA,
SOX11, SOX13, SOX2, SOX6, SPACA9, SPATA33, SPECC1L-ADORA2A, SPEF2, SPG11, SPICE1, SPINK1, SPOCD1, SPOCK1, SPOCK2, SPOPL, SPRING1, SPRY3, SPRYD7, SPSB1, SPTB, SPTBN2, SPTBN4, SRCIN1, SRFBP1, SRGAP1,
SRGAP3, SRRM4, SSBP2, SSTR2, SSTR4, ST18, ST6GALNAC3, ST6GALNAC6-1, ST7L, ST8SIA3, ST8SIA4, STAC2, STAG1, STAM, STAM2, STAMBPL1, STARD13, STEAP3, STIL, STIM2, STK10, STK16, STK36, STK38L, STMN2,
STMN4, STON1, STON1-GTF2A1L, STUM, STX16-NPEPL1, STX1A, STX7, STXBP3, STXBP5L, SUCO, SUFU, SUGP1, SUPT3H, SUSD1, SUSD4, SV2B, SVEP1, SVIL, SYBU, SYN2, SYN3, SYNE1, SYNE2, SYNE3, SYNE4,
SYNGR3, SYNJ2BP, SYNPO, SYNPO2, SYNRG, SYP, SYT11, SYT13, SYT14, SYT17, SZT2, TAB1, TAB3, TACR1, TAF1B, TAF1C, TAF2, TAMALIN, TAPT1, TAS2R19, TAS2R4, TBC1D12, TBC1D15, TBC1D2B, TBCCD1,
TBL3, TC2N, TCF4, TCP11L1, TDRD3, TDRKH, TECPR2, TEFM, TEK, TENM1, TENM2, TENM4, TESPA1, TEX14, TF, TFAP4, TFCP2L1, TGFB3, TGFBR3, TGIF2-RAB5IF, THADA, THAP2, THBS2, THNSL2, THSD7A,
THY1, TIAM2, TIE1, TLCD2, TLCD4, TLCD5, TMC4, TMEM120B, TMEM131L, TMEM132B, TMEM144, TMEM151A, TMEM167B, TMEM170B, TMEM178B, TMEM179, TMEM198, TMEM200C, TMEM237, TMEM276-ZFTRAF1, TMEM35A, TMEM39A, TMEM50B, TMEM59L, TMEM62,
TMEM67, TMEM87B, TMEM8B, TMOD2, TMPRSS5, TMTC1, TMTC4, TMX3, TMX4, TNFRSF11A, TNFRSF21, TNFSF12-TNFSF13, TNFSF13, TNS1, TOB2, TOM1L2, TOR1B, TOX, TP53RK, TP73, TRAPPC11, TRAPPC9, TRIL, TRIM3, TRIM56,
TRIM9, TRIP4, TRMT61A, TRPC5, TRPM3, TRUB2, TSC2, TSC22D2, TSEN2, TSHZ1, TSLIG3B, TSPAN2, TSPAN7, TSTD2, TTBK1, TTC12, TTC21B, TTC28, TTC7B, TTC9, TTLL11, TTLL5, TTLL7, TTN, TUBA8,
TUBB4A, TUT7, TVP23C, TVP23C-CDRT4, TWSG1, TYR, UBE2QL1, UBR1, UBR2, UBR3, UGCG, UHRF2, ULK2, UNC13A, UNC13C, UNC80, URGCP-MRPS24, USP2, USP28, USP4, USP40, USP47, USP49, USPL1, UTP14C,
UTP15, UTP20, UTP6, UTY, VAMP1, VASH1, VASH2, VAT1L, VCAN, VCPIP1, VPS11, VPS13B, VPS16, VPS33B, VPS39, VPS41, VPS8, VWA2, VWF, WASHC2A, WASHC2C, WASHC4, WDFY3, WDR17, WDR35,
WDR44, WDR47, WDR7, WDR97, WIPF3, WNK3, WRN, WWC2, WWC3, XAB2, XK, XKR6, XPNPEP3, XPO4, XRN1, XXYLT1, YPEL3, ZBTB16, ZBTB2, ZBTB25, ZBTB26, ZBTB39, ZBTB47, ZBTB5, ZBTB9,
ZC3H8, ZCCHC18, ZCCHC24, ZDHHC11B, ZDHHC17, ZDHHC2, ZDHHC22, ZFAT, ZFC3H1, ZFP3, ZFP41, ZFTA, ZFYVE16, ZHX3, ZKSCAN3, ZNF100, ZNF141, ZNF219, ZNF226, ZNF23, ZNF233, ZNF234, ZNF236, ZNF260, ZNF276,
ZNF280C, ZNF280D, ZNF285, ZNF317, ZNF324, ZNF326, ZNF367, ZNF382, ZNF41, ZNF431, ZNF433, ZNF443, ZNF445, ZNF462, ZNF483, ZNF507, ZNF511-PRAP1, ZNF516, ZNF528, ZNF565, ZNF568, ZNF585B, ZNF597, ZNF620, ZNF662,
ZNF667, ZNF672, ZNF680, ZNF692, ZNF704, ZNF708, ZNF71, ZNF736, ZNF764, ZNF777, ZNF780B, ZNF784, ZNF8, ZNF827, ZNF84, ZNF841, ZNF891, ZNF92, ZSWIM3, ZSWIM4

Targets supported by HITS-CLIP, Luciferase Reporter Assay, Microarrays, Other, PAR-CLIP, Western Blot, qCLASH, qPCR, sRNA-Seq (1):
- EGFR (epidermal growth factor receptor)

Targets supported by HITS-CLIP, Luciferase Reporter Assay, Microarrays, Other, PAR-CLIP, Western Blot, qPCR, sRNA-Seq (1):
RAF1

Targets supported by HITS-CLIP, Luciferase Reporter Assay, PAR-CLIP (1):
- TET2 (tet methylcytosine dioxygenase 2)

Targets supported by HITS-CLIP, Luciferase Reporter Assay, PAR-CLIP, sRNA-Seq (1):
- IGF1R (insulin like growth factor 1 receptor)

Targets supported by HITS-CLIP, Luciferase Reporter Assay, Western Blot, qPCR (1):
- PAX6 (paired box 6)

Targets supported by HITS-CLIP, Microarrays (125):
- PLSCR4 (phospholipid scramblase 4)
- GID4 (GID complex subunit 4 homolog)
- ZNF264 (zinc finger protein 264)
- TMEM45A (transmembrane protein 45A)
- EPB41L3 (erythrocyte membrane protein band 4.1 like 3)
- SLC16A7 (solute carrier family 16 member 7)
- LRIG3 (leucine rich repeats and immunoglobulin like domains 3)
- CTDSPL (CTD small phosphatase like)
- TEX2 (testis expressed 2)
- KIF21B (kinesin family member 21B)
- RASD1 (ras related dexamethasone induced 1)
- FXN (frataxin)
- SLC17A5 (solute carrier family 17 member 5)
- IDE (insulin degrading enzyme)
- RASSF2 (Ras association domain family member 2)
- KCNJ2 (potassium inwardly rectifying channel subfamily J member 2)
- SFXN3 (sideroflexin 3)
- MAP3K5 (mitogen-activated protein kinase kinase kinase 5)
- R3HDM2 (R3H domain containing 2)
- PITPNC1 (phosphatidylinositol transfer protein cytoplasmic 1)
- UBE2D4 (ubiquitin conjugating enzyme E2 D4)
- ROR1 (ROR family WNT receptor 1)
- TSEN34 (tRNA splicing endonuclease subunit 34)
- SLC4A7 (solute carrier family 4 member 7)
- MXI1 (MAX interactor 1, dimerization protein)
- PCDHB14 (protocadherin beta 14)
- CARNMT1 (carnosine N-methyltransferase 1)
- CFAP263 (cilia and flagella associated protein 263)
- LPGAT1 (lysophosphatidylglycerol acyltransferase 1)
- AUH (AU RNA binding methylglutaconyl-CoA hydratase)
- PRLR (prolactin receptor)
- ACER3 (alkaline ceramidase 3)
- NMNAT2 (nicotinamide nucleotide adenylyltransferase 2)
- UTP25 (UTP25 small subunit processome component)
- SLC1A4 (solute carrier family 1 member 4)
- TUBE1 (tubulin epsilon 1)
- CAMKK2 (calcium/calmodulin dependent protein kinase kinase 2)
- EPHA4 (EPH receptor A4)
- PRRG1 (proline rich and Gla domain 1)
- ZMAT5 (zinc finger matrin-type 5)
- IRS1 (insulin receptor substrate 1)
- FBN2 (fibrillin 2)
- ACTN2 (actinin alpha 2)
- MEGF9 (multiple EGF like domains 9)
- ARHGAP26 (Rho GTPase activating protein 26)
- IL12RB2 (interleukin 12 receptor subunit beta 2)
- TRAK2 (trafficking kinesin protein 2)
- ATL1 (atlastin GTPase 1)
- S1PR3 (sphingosine-1-phosphate receptor 3)
- PLEKHB1 (pleckstrin homology domain containing B1)
- UTRN (utrophin)
- CARMIL1 (capping protein regulator and myosin 1 linker 1)
- PAK1 (p21 (RAC1) activated kinase 1)
- EHD3 (EH domain containing 3)
- TXNDC16 (thioredoxin domain containing 16)
- SERTAD4 (SERTA domain containing 4)
- LIX1L (limb and CNS expressed 1 like)
- RELB (RELB proto-oncogene, NF-kB subunit)
- DTX3L (deltex E3 ubiquitin ligase 3L)
- PTPRD (protein tyrosine phosphatase receptor type D)
- ST6GAL2 (ST6 beta-galactoside alpha-2,6-sialyltransferase 2)
- GCA (grancalcin)
- TBC1D13 (TBC1 domain family member 13)
- PBX3 (PBX homeobox 3)
- NXT2 (nuclear transport factor 2 like export factor 2)
- PCGF5 (polycomb group ring finger 5)
- SHROOM2 (shroom family member 2)
- GFOD1 (Gfo/Idh/MocA-like oxidoreductase domain containing 1)
- FHDC1 (FH2 domain containing 1)
- PRDM8 (PR/SET domain 8)
- NECTIN3 (nectin cell adhesion molecule 3)
- COL13A1 (collagen type XIII alpha 1 chain)
- ANKRD13C (ankyrin repeat domain 13C)
- DPYD (dihydropyrimidine dehydrogenase)
- RNF128 (ring finger protein 128)
- PAQR6 (progestin and adipoQ receptor family member 6)
- ADGRF5 (adhesion G protein-coupled receptor F5)
- ACVR1B (activin A receptor type 1B)
- PRMT2IP (PRMT2 interacting protein)
- MAMDC2 (MAM domain containing 2)
- ATF7IP2 (activating transcription factor 7 interacting protein 2)
- PIGH (phosphatidylinositol glycan anchor biosynthesis class H)
- C1orf198 (chromosome 1 open reading frame 198)
- CABLES2 (Cdk5 and Abl enzyme substrate 2)
- EIF5A2 (eukaryotic translation initiation factor 5A2)
- MAP3K21 (mitogen-activated protein kinase kinase kinase 21)
- ALDH1L2 (aldehyde dehydrogenase 1 family member L2)
- SPAST (spastin)
- TYRO3 (TYRO3 protein tyrosine kinase)
- HGSNAT (heparan-alpha-glucosaminide N-acetyltransferase)
- PDGFC (platelet derived growth factor C)
- PHC2 (polyhomeotic homolog 2)
- RPS6KA1 (ribosomal protein S6 kinase A1)
- MALT1 (MALT1 paracaspase)
- L3MBTL3 (L3MBTL histone methyl-lysine binding protein 3)
- NFIL3 (nuclear factor, interleukin 3 regulated)
- STX17 (syntaxin 17)
- EPHB1 (EPH receptor B1)
- TMEM254 (transmembrane protein 254)
- PORCN (porcupine O-acyltransferase)
- AAR2 (AAR2 splicing factor)
- ZDHHC23 (zDHHC palmitoyltransferase 23)
- PLEKHH1 (pleckstrin homology, MyTH4 and FERM domain containing H1)
- PIP5K1C (phosphatidylinositol-4-phosphate 5-kinase type 1 gamma)

microRNA: hsa-miR-7-5p
